Organism: Homo sapiens
Source: Orphanet rare diseases and associated genes

Associated genes (2):
- PAX8 (paired box 8): disease-causing germline mutation(s) (loss of function), PMID:25214233 PMID:25905381
- NKX2-5 (NK2 homeobox 5): disease-causing germline mutation(s), PMID:16418214 PMID:25905381

Disease: Thyroid ectopia
Thyroid ectopia is a form of thyroid dysgenesis characterized by an ectopic location of the thyroid gland that results in primary congenital hypothyroidism, a permanent thyroid deficiency that is present from birth.
Identifier: ORPHA:95712
Parent terms: is a Congenital hypothyroidism due to developmental anomaly
